Organism: Homo sapiens
Source: Human Phenotype Ontology gene annotations

Genes with this phenotype in their diseases (2):
- FAM111A (FAM111 trypsin like peptidase A): Autosomal dominant Kenny-Caffey syndrome (ORPHA:93325, frequent)
- AR (androgen receptor): Complete androgen insensitivity syndrome (ORPHA:99429, very rare)

Genes in whose patients this phenotype was looked for and not seen (4):
- SYCE1 (synaptonemal complex central element protein 1): spermatogenic failure 15 (OMIM:616950, 0/4)
- ARMC12 (armadillo repeat containing 12): spermatogenic failure 90 (OMIM:620744, 0/3)
- MSH4 : spermatogenic failure 2 (OMIM:108420, 0/1)
- ATG4D (autophagy related 4D cysteine peptidase): spermatogenic failure 101 (OMIM:621269, 0/4)

Further genes annotated to more specific terms (95):
AKT1, ANOS1, BAP1, BMPR1B, BNC1, C14orf39, CBX2, CLPP, CNBP, CPE, CYB5A, CYP11A1, CYP17A1, CYP19A1, DAP3, DHX37, DIAPH2, DMXL2, ERCC6, ESR2, FANCM, FEZF1, FGD1, FIGLA, FKBP6,
FOXL2, FSHB, GATA4, GCNA, GDF9, GLI2, HESX1, HFM1, HROB, KASH5, KISS1, KISS1R, LGR4, LHB, LHX3, LHX4, MANF, MAP3K1, MCM8, MCM9, MEIOB, MGA, MRPS22, MSH4, MSH5,
NF2, NHLH2, NR0B1, NR5A1, NSMCE2, OTX2, PDGFB, PIK3CA, PNPLA6, POR, POU1F1, PPP2R3C, PRDM13, PROP1, PSMC3IP, RBBP7, RBSN, ROBO1, SEMA3A, SHOC1, SLC30A7, SMARCB1, SMARCE1, SMO, SOHLH1,
SOX9, SPATA22, SPIDR, SRY, STAG3, SUFU, SYCP2L, TAC3, TAF4B, TERT, TP63, TRAF7, VAMP7, WT1, WWOX, XRCC2, ZFPM2, ZMYND15, ZRSR2, ZSWIM7

Phenotype: Abnormal circulating follicle-stimulating hormone concentration
An anomaly of the circulating level of follicle-stimulating hormone (FSH).
Identifier: HP:0030346
Synonyms: Abnormal circulating follicle-stimulating hormone level
Parent terms: is a Abnormal circulating gonadotropin concentration
Child terms with annotated genes: Elevated circulating follicle stimulating hormone level (62); Decreased circulating follicle stimulating hormone concentration (35)
